Disease: tetraamelia syndrome
Species: Rattus norvegicus
Database: Rat Genome Database disease ontology annotations
Description: A syndrome characterized by rudimentary or absent appendages and anomalies involving the cranium and face, urogenital system, anorectum, heart, lungs, skeleton, and/or central nervous system.
Identifier: DOID:0112191
Synonyms: TETAMS; tetra-amelia; Tetraamelia Multiple Malformations; tetraamelia-multiple malformations syndrome; tetra-amelia syndrome; Zimmer phocomelia
Parent terms: is a syndrome; is a Ectromelia; is a Multiple Abnormalities
Child terms with annotated genes: tetraamelia syndrome 1 (1); tetraamelia syndrome 2 (1)
Evidence codes: ISO sequence orthology

Genes annotated directly (1):
- Rspo2 (R-spondin 2): ISO from ClinVar PMID:25741868

Further genes annotated to more specific terms (1):
- Wnt3 (Wnt family member 3)
